Organism: Drosophila melanogaster
Source: FlyBase phenotype annotations (phenotypic class, or the anatomical structure affected)

Genes whose perturbation gives this phenotype (1):
- Dfd (Deformed): Dfd<unspecified> PMID:9521896

Phenotype: embryonic mandibular neuromere
The most anterior of the embryonic subesophageal neuromeres. It is part of the mandibular segment, and it is located anterior to the maxillary neuromere, and posterior to intercalary segment and its neuromere, the tritocerebrum.
Identifier: FBbt:00001086
Parent terms: is a embryonic gnathal neuromere; part of embryonic mandibular segment
